Ferroptosis drivers, FerrDb: gene and evidence
Organism: Homo sapiens

IFNA21: Together, our results demonstrate that the autoantibodies and the increased IFN-α in SLE sera downregulate the expression of GPX4 and lead to neutrophil ferroptosis [IFNA21 inhibits GPX4, GPX4 inhibits Ferroptosis; deduced; PMID 34385713]
SMG9: SMG9 drives ferroptosis by directly inhibiting GPX4 degradation [SMG9 inhibits GPX4, GPX4 inhibits Ferroptosis; validated; PMID 34146907]
PPARG: PPARG drives ferroptosis in DCs [PPARG promotes Ferroptosis; validated; PMID 34478917]
MIR335: miR-335 promotes ferroptosis by targeting ferritin heavy chain 1 in in vivo and in vitro models of Parkinson's disease [miR-335 inhibits FTH1, FTH1 inhibits iron release, iron release promotes Ferroptosis, miR-335 inhibits FTH1, FTH1 inhibits Lipid ROS, Lipid ROS promotes Ferroptosis, miR-335 inhibits FTH1, FTH1 promotes  mitochondrial membrane potential, mitochondrial membrane potential inhibits Ferroptosis; validated; PMID 33649797]
SNX5: Super-enhancer-driven Sorting Nexin 5 expression promotes dopaminergic neuronal ferroptosis in Parkinson's disease models [SNX5 inhibits GPX4, GPX4 inhibits Ferroptosis, SNX5 promotes Lipid peroxidation, Lipid peroxidation promotes Ferroptosis; validated; PMID 34134000] In conclusion, the present study suggested that SNX5 promotes ferroptosis in the PD model [SNX5 promotes Ferroptosis; validated; PMID 35571244]
PAQR3: PAQR3 aggravated ferroptosis in ALL [PAQR3 promotes MDA, MDA promotes Ferroptosis, PAQR3 promotes Fe, Fe promotes Ferroptosis, PAQR3 inhibits NRF2, NRF2 inhibits Ferroptosis; validated; PMID 33955706] PAQR3 facilitates the ferroptosis of diffuse large B-cell lymphoma via the regulation of LDLR-mediated PI3K/AKT pathway [PAQR3 inhibits LDLR, LDLR promotes (PI3K/AKT), (PI3K/AKT) inhibits Ferroptosis; validated; PMID 37690092]
MICU1: MICU1 deficiency suppresses cold stress-induced ferroptosis [MICU1 promotes Lipid ROS, Lipid ROS promotes Ferroptosis; validated; PMID 33822458]
TOR2A: The data clearly demonstrated that salusin-β might be responsible for HG-induced ferroptosis via inhibiting the Nrf-2 signaling pathway [TOR2A promotes Lipid ROS, Lpid ROS promotes Ferroptosis, TOR2A promotes MDA, MDA promotes Ferroptosis, TOR2A inhibits GSH, GSH inhibits Ferroptosis, TOR2A inhibits GPX4, GPX4 inhibits Ferroptosis, TOR2A inhibits SLC7A11, SLC7A11 inhibits Ferroptosis, TOR2A inhibits FTH-1, FTH-1 inhibits Ferroptosis, TOR2A inhibits NRF2, NRF2 inhibits Ferroptosis; predicted; PMID 34296310]
MIR375: MiR-375 reduces the stemness of gastric cancer cells through triggering ferroptosis [MIR375 inhibits SLC7A11, SLC7A11 promotes GSH, GSH inhibits Ferroptosis, MIR375 inhibits SLC7A11, SLC7A11 promotes cysteine, cysteine inhibits Ferroptosis; validate; PMID 34090492] This indicates that through directly targeting and down-regulating GPX4, miR-375-3p promotes the occurrence of CF by accelerating the ferroptosis of cardiomyocytes [MIR375 inhibits GPX4, GPX4 inhibits Ferroptosis; validated; PMID 35498204]
MAP3K14: NIK Acts Cell Autonomously to Promote Hepatocyte Ferroptosis [MAP3K14 promotes Lipid ROS, Lipid ROS promotes Ferroptosis; validate; PMID 34558831]
CircKDM4C: CircKDM4C upregulates P53 by sponging hsa-let-7b-5p to induce ferroptosis in acute myeloid leukemia [CircKDM4C inhibits hsa-let-7b-5p, hsa-let-7b-5p inhibits P53, P53 promotes Ferroptosis; validated; PMID 33733556]
MIR324: miR-324-3p reverses cisplatin resistance by inducing GPX4-mediated ferroptosis in lung adenocarcinoma cell line A549 [MIR324 inhibits GPX4, GPX4 inhibits Ferroptosis; validated; PMID 33662669] Meanwhile, overexpression of miR-324-3p was found to increase the levels of ROS and MDA in serum (Figure 2), indicating that miR-324-3p aggravated the ferroptosis of liver-damaged cells in sepsis-induced mice [MIR324 promotes Ferroptosis; validated; PMID 38063103]
QSOX1: QSOX1 promotes sorafenib-induced ferroptosis by downregulating NRF2 in HCC cells [QSOX1 inhibits EGFR, EGFR promotes NRF2, NRF2 inhibits Ferroptosis; validated; PMID 33770521]
MIB2: Knockdown of MIB2 alleviated neuron death and ferroptosis induced by sevoflurane exposure [MIB2 inhibits GPX4, GPX4 inhibits Ferroptosis; validated; PMID 34121396]
CLTRN: CLTRN overexpression can increase ferroptosis in HCC, and CLTRN can enhance the radiosensitivity of HCC cells through the ferroptosis pathway [CLTRN promotes Lipid ROS, Lipid ROS promotes Ferroptosis, CLTRN promotes Fe2+, Fe2+ promotes Ferroptosis, CLTRN inhibits GSH, GSH inhibits Ferroptosis, CLTRN inhibits GPX4, GPX4 inhibits Ferroptosis, CLTRN inhibits SLC7A11, SLC7A11 inhibits Ferroptosis, CLTRN inhibits FTH1, FTH1 inhibits Ferroptosis, CLTRN promotes ACSL4, ACSL4 promotes Ferroptosis, CLTRN promotes PTGS2, PTGS2 promotes Ferroptosis, CLTRN promotes NOX1, NOX1 promotes Ferroptosis; validated; PMID 33508374]
KLF2: Mechanistically, KLF2 deficiency is sufficient to inhibit ferroptosis on account of the impairment of transcriptional repression of GPX4 and thus promotes the migration and invasion of RCC cells [KLF2 inhibits GPX4, GPX4 inhibits Ferroptosis; validated; PMID 34520818] KLF2 inhibits colorectal cancer progression and metastasis by inducing ferroptosis via the PI3K/AKT signaling pathway [KLF2 inhibits (PI3K/AKT ), (PI3K/AKT ) inhibits Ferroptosis; validated; PMID 37147883]
MIR5096: Ectopically expressed miR-5096 causes ferroptotic cell death by elevating iron accumulation and oxidation of GSH but decreases MMP [MIR5096 inhibits SLC7A11, SLC7A11 inhibits Ferroptosis; validated; PMID 34571083]
HOTAIR: Overexpression of HOTAIR reversed the ferroptosis inhibition effects of PAN in hemin-treated neurons [HOTAIR inhibits UPF1, UPF1 inhibits ACSL4, ACSL4 promotes Ferroptosis; validated; PMID 33906483]
H19: Over-expression of H19 suppressed cell viability and promoted ferroptosis of BMVECs [H19 inhibits miR-106b-5p, miR-106b-5p inhibits ACSL4, ACSL4 promotes Ferroptosis; validated; PMID 34288826] H19 lncRNA triggers ferroptosis, exacerbating ox-LDL-induced artery endothelial cell damage in vitro [H19 promotes Ferroptosis; validated; PMID 38968045]
FOXO4: In addition, the inhibitory effects of ENPP2 on DOX-induced ferroptosis were significantly reduced by FoxO4 overexpression, as demonstrated by increased Fe2+ and lipid ROS activity levels, decreased SLC7A11, GPX4 and FPN1 expression, and increased NOX4 expression, which were observed following FoxO4 overexpression (Fig. 6A-C) [FOXO4 inhibits ENNP2, ENNP2 inhibits Ferroptosis; deduced; PMID 34296293]
YTHDC2: YTHDC2 is an endogenous ferroptosis inducer in LUAD cells [YTHDC2 inhibits system Xc-, system Xc- inhibits Ferroptosis; validated; PMID 33785413] Importantly, inhibition of either WTAP or YTHDC2 effectively prevented ferroptosis and suppressed HCC development in both in vitro and in vivo models [YTHDC2 promotes ATG5, ATG5 promotes Ferroptosis; validated; PMID 38056309]
DDR2: DDR2 elevation in recurrent tumor cells contributes to its ferroptosis sensitivity [DDR2 promotes Ferroptosis; validated; PMID 33603168]
SLC39A7: The genetic and chemical inhibition of ZIP7 protect cells against ferroptosis [SLC39A7 promotes Ferroptosis; validated; PMID 33608508]
TRIM46: Taken together, these data demonstrate that TRIM46 directly facilitates HG-induced ferroptosis in HRCECs [TRIM46 promotes Lipid ROS, Lipid ROS promotes Ferroptosis, TRIM46 inhibits GPX4,GPX4 inhibits Ferroptosis; validated; PMID 34487731] TRIM46 downregulation could suppress H1N1 virus replication and relieve H1N1 infection-induced ferroptosis and inflammation in A549 or 16HBE cells [TRIM46 inhibits SLC7A11, SLC7A11 inhibits Ferroptosis; validated; PMID 39531094]
ACSL1: These results demonstrate that ACSL1 promotes αESA-triggered cell death [ACSL1 promotes αESA, αESA promotes Ferroptosis; validated; PMID 33854057]
